heat shock protein binding
Candida parapsilosis CDC317, Gene Ontology annotations

Binding to a heat shock protein, a protein synthesized or activated in response to heat shock.

Identifier: GO:0031072
Parent terms: is a protein binding
Child terms with annotated genes: Hsp70 protein binding (5); Hsp90 protein binding (1)
Aspect: molecular function
Evidence codes: IEA electronic annotation

Genes annotated directly: enables, IEA (6):
CDC37, CPAR2_206000, CPAR2_304140, CPAR2_602430, MDJ1, YDJ1

Further genes annotated to more specific terms (2):
SBA1, ZUO1
